# GABA receptor activation

Organism: Homo sapiens
Source: Harmonizome dataset Reactome Pathways 2014
Set type: pathway

Genes (55):
ADCY1, ADCY2, ADCY3, ADCY4, ADCY5, ADCY6, ADCY7, ADCY8, ADCY9, ARHGEF9, GABBR1, GABBR2, GABRA1, GABRA2, GABRA3, GABRA4, GABRA5, GABRA6, GABRB1, GABRB2, GABRB3, GABRG2, GABRG3, GABRQ, GABRR1,
GABRR2, GABRR3, GNAI1, GNAI2, GNAI3, GNAL, GNAT3, GNB1, GNB2, GNB3, GNG10, GNG12, GNG2, GNG3, GNG4, GNG5, GNG7, GNG8, GNGT1, GNGT2, KCNJ10, KCNJ12, KCNJ15, KCNJ16, KCNJ2,
KCNJ3, KCNJ4, KCNJ5, KCNJ6, KCNJ9

Link: http://www.reactome.org/PathwayBrowser/#/R-HSA-977443
